GBAF complex
Mus musculus, Gene Ontology annotations

A SWI/SNF subcomplex that incorporates two mutually exclusive paralogs, GLTSCR1 (glioma tumor suppressor candidate region gene 1) or GLTSCR1L (GLTSCR1-like), BRD9 (bromodomain-containing 9) and the BAF subunits BAF155, BAF60, SS18, BAF53a, and BRG1/BRM.

Identifier: GO:0140288
Parent terms: is a SWI/SNF superfamily-type complex
Aspect: cellular component
Evidence codes: NAS non-traceable author statement

Genes annotated directly (14):
- Actb (actin, beta): part of, NAS PMID:29374058
- Actl6a (actin-like 6A): part of, NAS PMID:29374058
- Actl6b (actin-like 6B): part of, NAS PMID:29374058
- Bcl7a (B cell CLL/lymphoma 7A): part of, NAS PMID:29374058
- Bcl7b (B cell CLL/lymphoma 7B): part of, NAS PMID:29374058
- Bcl7c (B cell CLL/lymphoma 7C): part of, NAS PMID:29374058
- Bicra (BRD4 interacting chromatin remodeling complex associated protein): part of, NAS PMID:29374058
- Bicral (BRD4 interacting chromatin remodeling complex associated protein like): part of, NAS PMID:29374058
- Brd9 (bromodomain containing 9): part of, NAS PMID:29374058
- Smarca2 (SWI/SNF related BAF chromatin remodeling complex subunit ATPase 2): part of, NAS PMID:29374058
- Smarca4 (SWI/SNF related, matrix associated, actin dependent regulator of chromatin, subfamily a, member 4): part of, NAS PMID:29374058
- Smarcc1 (SWI/SNF related BAF chromatin remodeling complex subunit C1): part of, NAS PMID:29374058
- Smarcd1 (SWI/SNF related BAF chromatin remodeling complex subunit D1): part of, NAS PMID:29374058
- Ss18 (SS18, subunit of BAF chromatin remodeling complex): part of, NAS PMID:29374058
